Organism: Gallus gallus
Source: Gene Ontology annotations
Aspect: molecular function
Evidence codes: IEA electronic annotation

Genes annotated directly (1):
- NEURL4 (neuralized E3 ubiquitin protein ligase 4): enables, IEA

GO term: NAD+-dinitrogen-reductase ADP-D-ribosyltransferase activity
Catalysis of the reaction: NAD+ + [dinitrogen reductase] = nicotinamide + ADP-D-ribosyl-[dinitrogen reductase].
Identifier: GO:0030701
Synonyms: NAD-dinitrogen-reductase ADP-D-ribosyltransferase activity
Parent terms: is a pentosyltransferase activity
